# PVP

Organism: Caenorhabditis elegans
Source: WormBase anatomy annotations
Further genes annotated only to more specific terms: 393

Neuron class of two neurons with cell bodies situated in the pre-anal ganglion.

Genes expressed here: enriched, WBPaper00061651 (98):
npa-1, ZK470.1, C11E4.8, unc-30, inpp-1, nra-1, npr-17, glb-17, flp-22, F22B7.9, D2023.3, pfn-1, hsp-16.2, aip-1, nlp-15, nssp-15, W07A12.8, Y71G10AR.4, B0205.13, sbt-1, grl-7, nssp-23, scp-1, mtpn-1, ocr-3,
F44E5.5, R11A5.3, Y55B1BR.6, xbp-1, Y41C4A.17, Y94H6A.10, hsp-16.11, R05G6.10, glb-9, F53C3.4, mbr-1, ags-3, K07C11.7, tba-2, nlp-10, klp-4, rskn-1, cho-1, dap-1, pigo-1, ZK380.6, C50B8.4, mkk-4, cah-6, slo-2,
nssp-1, E04F6.10, lis-1, egl-21, F21C10.10, Y51H7C.3, nlp-50, his-37, unc-69, rgs-2, F43C9.2, glb-7, arrd-17, nlp-14, his-35, nlp-101, nssp-52, F44E5.4, tpan-1, nssp-17, pdf-1, linc-7, nhr-95, daf-38, dbt-1,
act-4, skr-1, R13H4.5, adah-1, T20B3.14, cdka-1, arx-4, nssp-53, ubh-1, mihp-1, hsp-16.41, unc-14, cha-1, lntl-1, cah-3, Y43F8B.2, hsp-70, lin-11, K10C9.1, nlp-55, flp-5, nlp-7, chdp-1

Identifier: WBbt:0006832
Parent terms: is a interneuron; is a preanal ganglion neuron; is a nerve ring neuron
Child terms with annotated genes: PVPR (329); PVPL (460)
